Organism: Xenopus tropicalis
Source: Alliance of Genome Resources disease annotations
Evidence codes: IEA electronic annotation

Associated genes (1):
- jph2 (junctophilin 2): implicated via orthology, IEA based on JPH2 (Hsa)

Disease: dilated cardiomyopathy 2E
A dilated cardiomyopathy that is characterized by neonatal or early childhood onset of dilated cardiomyopathy, with rapid progression to cardiac failure and death unless patients undergo cardiac transplantation and that has material basis in homozygous or compound heterozygous mutation in the JPH2 gene on chromosome 20q13.
Identifier: DOID:0081161
Synonyms: CMD2E
Parent terms: is a autosomal recessive disease; is a dilated cardiomyopathy
